# regulation of DNA-binding transcription factor activity

Organism: Homo sapiens
Source: miEAA, miRPathDB GO Biological process mature

microRNAs (41):
- hsa-miR-1181
- hsa-miR-124-3p
- hsa-miR-125a-5p
- hsa-miR-125b-5p
- hsa-miR-126-3p
- hsa-miR-130a-3p
- hsa-miR-130b-3p
- hsa-miR-138-5p
- hsa-miR-141-3p
- hsa-miR-145-5p
- hsa-miR-146a-5p
- hsa-miR-146b-5p
- hsa-miR-155-5p
- hsa-miR-15a-5p
- hsa-miR-181a-5p
- hsa-miR-182-5p
- hsa-miR-184
- hsa-miR-199a-5p
- hsa-miR-200a-3p
- hsa-miR-200b-3p
- hsa-miR-200c-3p
- hsa-miR-203a-3p
- hsa-miR-206
- hsa-miR-21-5p
- hsa-miR-212-3p
- hsa-miR-214-3p
- hsa-miR-22-3p
- hsa-miR-221-3p
- hsa-miR-23b-3p
- hsa-miR-29b-3p
- hsa-miR-301b-3p
- hsa-miR-33a-5p
- hsa-miR-34a-5p
- hsa-miR-378a-3p
- hsa-miR-381-3p
- hsa-miR-429
- hsa-miR-451a
- hsa-miR-668-3p
- hsa-miR-708-5p
- hsa-miR-892b
- hsa-miR-9-5p
